Organism: Mus musculus
Source: Enrichr library MGI Mammalian Phenotype 2017
Set type: genes associated with a phenotype

Genes (20):
Commd9 Des Dmd Hmox1 Ighmbp2 Lmna Med30 Mrtfa Myh6 Npr1 Ppara Ppp1r13l Sgcb Sgcd Sgcg Slc2a4 Sod1 Sod2 Spta1 Xbp1

Gene list: MP:0006085 myocardial necrosis
